papillary thyroid carcinoma
Rattus norvegicus, Alliance of Genome Resources disease annotations

A differentiated thyroid gland carcinoma that is characterized by the small mushroom shape of the tumor which has a stem attached to the epithelial layer and arises from the follicular cells of the thyroid gland.

Identifier: DOID:3969
Synonyms: familial nonmedullary thyroid cancer; nonmedullary thyroid carcinoma; NONMEDULLARY THYROID CARCINOMA, PAPILLARY; PACT; papillary carcinoma of the thyroid gland; papillary carcinoma of thyroid
Parent terms: is a differentiated high-grade thyroid carcinoma; is a papillary adenocarcinoma
Evidence codes: IEA electronic annotation; IMP mutant phenotype

Associated genes (29):
- Habp2 (hyaluronan binding protein 2): implicated via orthology, IEA based on HABP2 (Hsa)
- Plau (plasminogen activator, urokinase): marker via orthology, IEA based on PLAU (Hsa)
- Camk2n1 (calcium/calmodulin-dependent protein kinase II inhibitor 1): marker via orthology, IEA based on CAMK2N1 (Hsa)
- Minpp1 (multiple inositol-polyphosphate phosphatase 1): implicated via orthology, IEA based on MINPP1 (Hsa)
- Ctnnb1 (catenin beta 1): marker via orthology, IEA based on CTNNB1 (Hsa)
- Srgap1 (SLIT-ROBO Rho GTPase activating protein 1): implicated via orthology, IEA based on SRGAP1 (Hsa)
- Ccnd1 (cyclin D1): marker via orthology, IEA based on CCND1 (Hsa)
- Tp53 (tumor protein p53): implicated via orthology, IEA based on TP53 (Hsa)
- Lef1 (lymphoid enhancer binding factor 1): marker via orthology, IEA based on LEF1 (Hsa)
- Braf (B-Raf proto-oncogene, serine/threonine kinase): implicated, IMP PMID:31953036 | implicated via orthology, IEA based on BRAF (Hsa); IEA based on BRAF (Hsa), Braf (Mmu)
- Xrcc1 (X-ray repair cross complementing 1): implicated via orthology, IEA based on XRCC1 (Hsa)
- Hrasl1 (HRas proto-oncogene, GTPase like 1): implicated via orthology, IEA based on HRAS (Hsa)
- Wdr3 (WD repeat domain 3): implicated via orthology, IEA based on WDR3 (Hsa)
- Myc (MYC proto-oncogene, bHLH transcription factor): marker via orthology, IEA based on MYC (Hsa)
- Brd4 (bromodomain containing 4): marker via orthology, IEA based on BRD4 (Hsa)
- Rrs1 (regulator of ribosome synthesis 1): implicated via orthology, IEA based on RRS1 (Sce)
- Hras (HRas proto-oncogene, GTPase): implicated via orthology, IEA based on HRAS (Hsa)
- Rxrg (retinoid X receptor gamma): marker via orthology, IEA based on RXRG (Hsa)
- Runx3 (RUNX family transcription factor 3): marker via orthology, IEA based on RUNX3 (Hsa)
- Rap1gap (Rap1 GTPase-activating protein): marker via orthology, IEA based on RAP1GAP (Hsa)
- Tpm3 (tropomyosin 3): marker via orthology, IEA based on TPM3 (Hsa)
- Nkx2-1 (NK2 homeobox 1): implicated via orthology, IEA based on NKX2-1 (Hsa)
- Cbx7 (chromobox 7): marker via orthology, IEA based on CBX7 (Hsa)
- Nras (NRAS proto-oncogene, GTPase): implicated via orthology, IEA based on NRAS (Hsa)
- Atm (ATM serine/threonine kinase): implicated via orthology, IEA based on ATM (Hsa)
- Cdh1 (cadherin 1): marker via orthology, IEA based on CDH1 (Hsa)
- Foxe1 (forkhead box E1): implicated via orthology, IEA based on FOXE1 (Hsa)
- Kmt2d (lysine methyltransferase 2D): implicated via orthology, IEA based on KMT2D (Hsa)
- Cat (catalase): marker via orthology, IEA based on CAT (Hsa)
